Gene set: TG(20:1(11Z)/15:0/18:4(6Z,9Z,12Z,15Z))
Species: Homo sapiens
Database: Harmonizome dataset HMDB Metabolites of Enzymes
Link: http://www.hmdb.ca/metabolites/HMDB50332
Set type: metabolite
Association: protein-metabolite associations by manual literature curation
Measurement: association by literature curation

Genes (34):
- APOA1 (apolipoprotein A1)
- APOA4 (apolipoprotein A4)
- APOA5 (apolipoprotein A5)
- APOB (apolipoprotein B)
- APOC3 (apolipoprotein C3)
- APOE (apolipoprotein E)
- CD36 (CD36 molecule (CD36 blood group))
- CEL (carboxyl ester lipase)
- CES1 (carboxylesterase 1)
- CETP (cholesteryl ester transfer protein)
- CPT1A (carnitine palmitoyltransferase 1A)
- CPT1B (carnitine palmitoyltransferase 1B)
- CPT2 (carnitine palmitoyltransferase 2)
- DGAT1 (diacylglycerol O-acyltransferase 1)
- DGAT2 (diacylglycerol O-acyltransferase 2)
- LIPA (lipase A, lysosomal acid type)
- LIPC (lipase C, hepatic type)
- LIPE (lipase E, hormone sensitive type)
- LIPF (lipase F, gastric type)
- LIPG (lipase G, endothelial type)
- LPL (lipoprotein lipase)
- MGLL (monoglyceride lipase)
- MOGAT1 (monoacylglycerol O-acyltransferase 1)
- MOGAT2 (monoacylglycerol O-acyltransferase 2)
- MOGAT3 (monoacylglycerol O-acyltransferase 3)
- MTTP (microsomal triglyceride transfer protein)
- P4HB (prolyl 4-hydroxylase subunit beta)
- PLB1 (phospholipase B1)
- PNLIP (pancreatic lipase)
- PNLIPRP1 (pancreatic lipase related protein 1)
- PNLIPRP2 (pancreatic lipase related protein 2 (gene/pseudogene))
- PNPLA3 (patatin like domain 3, 1-acylglycerol-3-phosphate O-acyltransferase)
- PNPLA4 (patatin like domain 4, phospholipase and triacylglycerol lipase)
- SLC27A1 (solute carrier family 27 member 1)
